Relations of Homo sapiens APLP1 in curated interaction databases, through Pathway Commons

APLP1 interacts with ABAT (BIND) [PMID 15383276]; ADPRH (BIND) [PMID 15383276]; ADSS2 (BIND) [PMID 15383276]; ALAS2 (BIND) [PMID 15383276]; ALPL (BIND) [PMID 15383276]; ANXA7 (IntAct/BioGRID) [PMID 21900206]; APBB1 (IntAct/BioGRID/HPRD) [PMID 8894693, 10081969, 28514442, 33961781]; APBB2 (IntAct/BioGRID) [PMID 26186194, 28514442, 33961781]; APBB3 (IntAct/BioGRID) [PMID 10081969, 28514442, 33961781]; APLP2 (IntAct/DIP) [PMID 16193067, 17709753]; APP (IntAct/DIP) [PMID 16193067, 17709753]; ARRB1 (IntAct/BioGRID) [PMID 17620599]; CDK4 (IntAct/BioGRID) [PMID 21900206]; CDKN1A (IntAct/BioGRID) [PMID 21900206]; CDKN2C (IntAct/BioGRID/HPRD) [PMID 16169070]; CNTN3 (IntAct) [PMID 18272596]; CNTN4 (IntAct) [PMID 18272596]; CNTN5 (IntAct) [PMID 18272596]; CRCT1 (IntAct/BioGRID/HPRD) [PMID 16169070]; CSNK2B (IntAct/BioGRID) [PMID 21900206]; DAB1 (BioGRID/HPRD) [PMID 10460257]; DAB2 (BioGRID) [PMID 11247302]; DDX39A (BioGRID) [PMID 32393512]; DISC1 (BIND) [PMID 14623284]; EEF1A1 (BIND/BioGRID) [PMID 15383276].
APLP1 interacts with EIF2S2 (IntAct/BioGRID/HPRD) [PMID 16169070]; ERBB2 (IntAct/BioGRID) [PMID 31980649]; FOS (IntAct) [PMID 20195357]; GDF9 (BIND/BioGRID) [PMID 15383276]; GLP1R (BioGRID) [PMID 23864651]; GRB14 (BIND) [PMID 14623284]; GRIN1 (BioGRID) [PMID 25683482]; GRIN2A (BioGRID) [PMID 25683482]; GRIN2B (BioGRID) [PMID 25683482]; GSTM4 (IntAct/BioGRID/HPRD) [PMID 16169070]; HAP1 (BioGRID) [PMID 15383276]; HLA-DQA1 (IntAct/BioGRID/HPRD) [PMID 16169070]; HSPE1 (IntAct/BioGRID/HPRD) [PMID 16169070]; ING5 (BIND/BioGRID) [PMID 15383276]; KAT5 (BioGRID) [PMID 14699153]; LRIF1 (BIND/BioGRID) [PMID 15383276]; MED12 (IntAct) [PMID 21293490]; MED4 (IntAct) [PMID 21293490]; MPHOSPH6 (IntAct/BioGRID/HPRD) [PMID 16169070]; NACA (IntAct/BioGRID/HPRD) [PMID 16169070]; PCDHA4 (IntAct/BioGRID/HPRD) [PMID 16169070]; PHF10 (IntAct/BioGRID/HPRD) [PMID 16169070]; PILRA (IntAct) [PMID 30388101]; PIN1 (IntAct/BioGRID) [PMID 21900206]; PNP (IntAct/BioGRID/HPRD) [PMID 16169070].
APLP1 interacts with PRNP (BioGRID/HPRD) [PMID 15146195, 21301993]; RAP1B (IntAct/BioGRID) [PMID 21900206]; RBM48 (BIND/BioGRID) [PMID 15383276]; RCC1 (IntAct/BioGRID) [PMID 21900206]; SAT1 (IntAct/BioGRID/HPRD) [PMID 16169070]; SETDB1 (BIND/BioGRID) [PMID 15383276]; SMN1 (IntAct/BioGRID) [PMID 21900206]; SMN2 (IntAct/BioGRID) [PMID 21900206]; SNCA (IntAct/BioGRID) [PMID 21900206]; SPON1 (IntAct) [PMID 14983046]; STX5 (IntAct/BioGRID/HPRD) [PMID 16169070]; TCF21 (IntAct/BioGRID/HPRD) [PMID 16169070]; TK1 (IntAct/BioGRID/HPRD) [PMID 16169070, 21900206]; TMSB4X (IntAct/HPRD) [PMID 16169070]; TOE1 (IntAct/BioGRID/HPRD) [PMID 16169070]; TSC22D1 (IntAct/BioGRID/HPRD) [PMID 16169070, 21900206]; UTP14A (BIND/IntAct/BioGRID/HPRD) [PMID 15383276, 16169070]; VIM (IntAct/BioGRID) [PMID 21900206]; VPS29 (IntAct) [PMID 32814053]; ZNF24 (IntAct/BioGRID/HPRD) [PMID 16169070].